gon_herm_prsh_A
Caenorhabditis elegans, WormBase anatomy annotations

Anterior epithelial sheaths of proximal arms, have muscle fibers

Identifier: WBbt:0004476
Parent terms: is a gon herm prsh A

Genes expressed here (1):
- lin-12 (lin-12/Notch intracellular domain): WBPaper00002277
